Organism: Homo sapiens
Source: Harmonizome dataset GO Biological Process Annotations 2015
Set type: biological process

Genes (39):
ACADL, ACADVL, AKR1C3, APOC1, APOC3, APOE, ATP1A1, BMP2, BMP5, BRCA1, CYP27B1, DKK3, FBXW7, FGF19, GFI1, GPER1, INSIG1, INSIG2, LPCAT1, NFKB1, NR1H4, ORMDL1, ORMDL2, PDE8B, PDGFA,
PDGFB, PRKAA1, PROX1, REST, SCAP, SERPINA12, SIRT1, SLC27A1, SNAI1, SNAI2, SOD1, TRIB3, WDTC1, WNT4

Set: negative regulation of lipid biosynthetic process
Any process that stops, prevents, or reduces the frequency, rate or extent of the chemical reactions and pathways resulting in the formation of lipids. (Gene Ontology, GO_0051055)
Link: http://amigo.geneontology.org/amigo/term/GO:0051055
